microRNA set: NONHSAG014791
Species: Homo sapiens
Database: miEAA, NPInter mature

microRNAs (1):
hsa-miR-431-5p
